# nuclear type mitochondrial complex I deficiency 22

Organism: Danio rerio
Source: Alliance of Genome Resources disease annotations
Evidence codes: IEA electronic annotation

A nuclear type mitochondrial complex I deficiency that has material basis in homozygous or compound heterozygous mutation in the NDUFA10 gene on chromosome 2q37.3.

Associated genes (1):
- ndufa10 (NADH:ubiquinone oxidoreductase subunit A10): implicated via orthology, IEA based on ND-42 (Dme), NDUFA10 (Hsa)

Identifier: DOID:0112069
Synonyms: MC1DN22; NDUFA10-related condition
Parent terms: is a autosomal recessive disease; is a nuclear type mitochondrial complex I deficiency
